# tube morphogenesis (GO:0035239)

Organism: Rattus norvegicus
Source: miEAA, GO Annotations indirect mature

microRNAs (2):
rno-miR-1-3p, rno-miR-30b-5p
